HOXA3 (Homo sapiens): relations recorded in MSigDB transcription factor motif sets

HOXA3 controls expression of C1QL1; DHH; FCHSD1; GRK6; HTRA4; LMO2; LTBP1; RBMS1; SALL1; SHOX2; SIM1; TRAF3IP2; TTLL6; TXNRD1.
HOXA3 has its expression controlled by ALX1; AR; ATF2; ATP12A; CDX2; CEBPA; CEBPD; CEBPG; CRX; CUX1; DBP; E4F1; EGR1; EGR2; EGR3; ESR1; ESRRA; FOXA1; FOXC1; FOXD3; FOXF2; FOXJ1; FOXM1; FOXN1; FOXO1.
HOXA3 has its expression controlled by FOXO4; GATA1; GATA4; GFI1; HNF1A; HNF4A; HOXA9; IRF8; JUN; LEF1; MAX; MECOM; MEF2A; MEIS1; MYB; MYC; MYOD1; NF1; NFE2L1; NFE2L2; NR2F2; NR3C1; ONECUT1; PBX1; PITX2.
HOXA3 has its expression controlled by POU1F1; POU2F1; POU3F2; PPARA; REPIN1; RFX1; RORA; RREB1; RXRB; SMAD4; SOX9; SP1; SREBF1; SRF; STAT5A; STAT5B; STAT6; TCF12; TCF3; TFAP2A; TFAP2C; TFAP4; TRAF4; VDR; XBP1.
HOXA3 has its expression controlled by ZBTB18; ZEB1.